GO term: adenylate cyclase inhibitor activity
Species: Xenopus tropicalis
Database: Gene Ontology annotations
Description: Binds to and decreases the activity of adenylate cyclase.
Identifier: GO:0010855
Parent terms: is a cyclase inhibitor activity; is a adenylate cyclase regulator activity
Aspect: molecular function
Evidence codes: IBA biological aspect of ancestor

Genes annotated directly (1):
- adgrv1 (adhesion G protein-coupled receptor V1): enables, IBA
